# RHOXF2 (Rhox homeobox family member 2)

Organism: Homo sapiens
Source: ChEA3 tissue library, muscle
Content: genes co-expressed with the factor in samples of this tissue

Co-expressed genes (300):
CSPG4P12, RP11-75A9.3, RP11-68E19.1, CYLC2, GS1-165B14.2, RAD51AP1P1, BNIP3P42, TEX35, FMO5, RP11-15J10.8, MBD5, PLEKHA3, TSPAN19, PLA2G2C, AP3B2, TMC2, AC010886.2, RP11-456J20.1, OR7A19P, RP11-638I8.1, NUDT16L2P, SHPRH, EIF4A1P8, AGGF1P8, UBE3D,
CNKSR3, CNTNAP3B, GOLGA2P5, DNM1P51, TIGD1, MTCO1P9, FBXL20, AC000367.1, RP11-648O15.1, RP11-162G10.1, ZNF546, POU5F2, RP11-124L9.2, GARIN6, SSBP2, RP1-315G1.1, SMAD2, ZNF780A, RBFOX3, RIC3, CIAO2AP1, ERVW-1, ZNF37BP, SLC5A8, RBMY2FP,
ANKRD20A4P, SZT2, ZNF493, METTL15P3, TTC34, KIAA0825, XX-CR54.1, RP11-453N18.1, CCDC171, ZNF37A, FOXP2, AKR7L, ZNF812P, ZNF814, TEDDM1, ZNF660, RPS6KA5, LINS1, REPS2, IRAK1BP1, USP8, ZNF621, RP11-73E6.2, ATXN3, GK5,
KCNMB3, FAXC, EFCAB5, GPLD1, MAGEB10, SCAI, RP11-673D15.8, MAGI2, AGO3, GLB1L3, ZNF527, DDHD1, RP11-416A17.1, SPATA6L, CCDC144BP, ADAM32, RP11-386I23.1, MARK3P1, FBXO15, SFXN2, PGBD2, INSL4, CDHR3, TMEM236, ZNF891,
ZNF26, NOPCHAP1, GAPDHP42, MRPL42, PPP5D1P, ST8SIA1, ACSBG1, CLRN1, RP11-646I6.3, CSTPP1, RP11-1023L17.1, LCLAT1, SERPINA10, KRABD5, RP11-3J10.7, KATNAL2, ZNF506, DELEC1, ZNF483, NPAP1, GPR155, MDM4, PTCHD1, ANKRD36, ANKUB1,
POC1B, MMS22L, RP11-408I18.9, PRDM5, CLN5, ZNF347, CARF, GPR37L1, TMEM106B, EFCAB13, RP1-209B5.2, COX6B1P3, ZNF562, ANKLE1, NEXMIF, SPATA2P1, RP11-239C9.1, FCRL5, RP11-1036E20.7, ZDHHC15, YIPF4, CDK4P1, ARF4P4, KLF8, CEP43,
IGFL4, RP11-119H12.3, HLA-L, PLEKHA1, LRGUK, ZBTB37, LHFPL5, VPS13B, RP11-438N5.4, BPIFA3, SNX29P2, ZFP14, MCM9, RPAP2, CATSPER2, TBCAP2, GOLGA2P11, ARL17B, C3orf70, ALG11, GPALPP1, UGT1A1, STARD9, RAD51D, SCART1,
PHACTR3, FMO9P, PHC3, CHP2, SUCLG2P4, ZNF445, B4GALNT2, ZNF426, TRDMT1, C4BPB, GALR1, RP11-484L7.2, RP11-178D12.2, MAB21L4, DDX50P1, FNTA, ARF1P2, ZNF480, LECT2, CASP14, INTU, HYKK, RP11-226E21.4, ACSM2A, USP26,
SLC26A5, RPEP3, SSTR2, RP11-241F15.9, LRIG2, TEX9, HLA-DQA1, FAM47E, NAIP, RP11-619A10.1, LRRC57, RP11-313C15.2, YRDCP2, TPCN2, RP11-57B24.2, NXNL2, EFHC1, WHAMMP2, CA5B, FGF13, RP11-250H24.6, INTS6, ZNF280D, MROH7, HIGD1AP16,
RPL13AP17, OTUD4P1, PROM2, STK33, DNAJB7, CYP46A1, CCDC30, TRAJ3, KATNBL1P5, ABCG5, UGT1A7, METTL8, TRAPPC3L, ZNF264, RP11-455G16.1, PRDM7, AK9, GCSAML, PTBP2, KLK7, MIA2, DLEU1, XKR4, ADGB, PDE3B,
PDE6A, MTRFR, CLEC2D, RP1-76C18.1, MTO1, RP11-90P5.1, CTD-2554C21.2, ACOT11, FRA10AC1, EFCAB3, ZNF101, ANKRD20A2P, ZNF529, SCG3, FOXL2NB, TSEN2, ANGEL2, ZNF121, TPH2, ANXA13, RP11-175I17.6, CCT6A3P, AC024560.3, ZNF793, LANCL3,
SLC25A53, SFT2D2, RP11-9J18.1, KCNMB1, TPRXL, OR1AB1P, PDZD7, RP1-224A6.8, ANKRD36B, TACR2, CHST12, TAMM41, EFCAB12, ZNF44, ZNF519, GUCY1B2, ZNF471, RP11-749H20.3, ZC3H14, SPEF2, KRTAP13-1, BP-21201H5.1, CCDC148, KIN, TVP23CP2
